Organism: Mus musculus
Source: Mouse Genome Informatics, Mammalian Phenotype annotations of single-gene genotypes

Genes whose perturbation gives this phenotype (4):
- moct: moct/moct PMID:19942811
- Cpox (coproporphyrinogen oxidase): Cpox<nct>/Cpox<nct> PMID:4853271
- Mip (major intrinsic protein of lens fiber): Mip<Hfi>/Mip<+>; Mip<Cts>/Mip<Cts>
- Hsf4 (heat shock transcription factor 4): Hsf4<tm1Anak>/Hsf4<tm1Anak> PMID:15483628

Phenotype: hydropic eye lens fibers
swollen cortical fibers of the eye lens
Identifier: MP:0001309
Synonyms: hydropic eye lens fibres
Parent terms: is a abnormal lens fiber morphology
